Organism: Pseudomonas aeruginosa PAO1
Source: Gene Ontology annotations
Aspect: biological process
Evidence codes: IBA biological aspect of ancestor; IDA direct assay

Genes annotated directly (1):
- PA0845 (neutral ceramidase): involved in, IDA PMID:9603946; IBA

GO term: sphingosine biosynthetic process
The chemical reactions and pathways resulting in the formation of sphingosine (sphing-4-enine), trans-D-erytho-2-amino-octadec-4-ene-1,3-diol, a long chain amino diol sphingoid base that occurs in most sphingolipids in animal tissues.
Identifier: GO:0046512
Synonyms: sphingosine anabolism; sphingosine biosynthesis; sphingosine formation; sphingosine synthesis
Parent terms: is a sphingosine metabolic process; is a diol biosynthetic process; is a sphingoid biosynthetic process
